Organism: Mus musculus
Source: Gene Ontology annotations
Aspect: biological process
Evidence codes: IDA direct assay; IEA electronic annotation; IMP mutant phenotype; ISO sequence orthology; ISS sequence or structural similarity

Genes annotated directly (7):
- Calr (calreticulin): involved in, IEA; ISO
- Cnot1 (CCR4-NOT transcription complex, subunit 1): involved in, ISS; IEA; ISO
- Cyp26b1 (cytochrome P450, family 26, subfamily b, polypeptide 1): acts upstream of or within, IMP (negatively regulates retinoic acid receptor signaling pathway) PMID:22366455
- Dhrs3 (dehydrogenase/reductase 3): acts upstream of or within, IMP PMID:24005908
- Ezh2 (enhancer of zeste 2 polycomb repressive complex 2 subunit): involved in, ISS; IEA; ISO
- Tgif1 (TGFB-induced factor homeobox 1): acts upstream of or within, IMP PMID:16428452
- Zfp536 (zinc finger protein 536): acts upstream of or within, IDA PMID:19398580

GO term: negative regulation of retinoic acid receptor signaling pathway
Any process that stops, prevents, or reduces the frequency, rate or extent of retinoic acid receptor signaling pathway activity.
Identifier: GO:0048387
Synonyms: down regulation of retinoic acid receptor signaling pathway; down-regulation of retinoic acid receptor signaling pathway; downregulation of retinoic acid receptor signaling pathway; negative regulation of RAR signaling pathway; negative regulation of RAR signalling pathway; negative regulation of retinoic acid receptor signalling pathway
Parent terms: is a regulation of retinoic acid receptor signaling pathway; is a negative regulation of intracellular signal transduction
Regulates: negatively regulates retinoic acid receptor signaling pathway
